Gene list: POLR2A
Species: Homo sapiens
Database: Enrichr library huMAP
Set type: proteins that physically interact with the named protein or belong to its complex
Resource: http://proteincomplexes.org/

Genes (10):
GPN1 GPN3 POLR2E POLR2F POLR2G POLR2I POLR2J POLR2K RPAP2 RPRD1B
